# H3K79me2_CD14-positive monocyte_hg19_1 (part 1 of 2)

Organism: Homo sapiens
Source: Harmonizome dataset ENCODE Histone Modification Site Profiles
Set type: histone modification site profile
Association: gene-histone modification site profile associations by modification of histone near gene in cell line
Measurement: histone DNA-binding by ChIP-seq

Genes (4196):
AAAS, AAR2, AARS1, AARS2, AARSD1, AASDH, AATF, ABCA11P, ABCA7, ABCB8, ABCC10, ABCC4, ABCC5, ABCD1, ABCD4, ABCE1, ABCF2, ABHD11, ABHD14A, ABHD14A-ACY1, ABHD14B, ABHD15, ABHD17C, ABHD4, ABHD6,
ABHD8, ABITRAM, ABLIM2, ABRAXAS1, ABT1, ABTB1, ACAD10, ACAD11, ACAD8, ACAD9, ACADS, ACAP1, ACAP3, ACBD5, ACD, ACER2, ACKR3, ACOT11, ACOT13, ACOT8, ACOX3, ACP2, ACRBP, ACSF2, ACSL5,
ACSM3, ACTB, ACTG1, ACTL10, ACTN3, ACTR1A, ACTR3B, ACTR3C, ACTR5, ACTR6, ACTR8, ACY1, ACYP1, ADA, ADAM28, ADAM8, ADAMTS13, ADAP2, ADAT1, ADAT2, ADCK1, ADCK2, ADCK5, ADCY9, ADGB,
ADGRD1, ADGRE1, ADH5, ADHFE1, ADI1, ADORA2B, ADPRH, ADPRM, ADRM1, AFG1L, AFG2A, AFG2B, AFMID, AGA, AGAP2, AGBL3, AGER, AGFG2, AGK, AGPAT4, AHSA1, AIDA, AIFM1, AIM2, AIMP1,
AIMP2, AIP, AKIP1, AKR1A1, AKR1B1, AKR7A2, AKT1S1, AKT3, AKTIP, ALDH16A1, ALDH18A1, ALDH1B1, ALDH3B1, ALDH6A1, ALDOA, ALG1, ALG10, ALG10B, ALG11, ALG12, ALG2, ALG3, ALG5, ALG6, ALG8,
ALG9, ALKBH2, ALKBH3, ALKBH4, ALKBH6, ALKBH8, ALOX15B, ALYREF, AMACR, AMDHD1, AMIGO3, AMMECR1L, AMN1, AMPD2, AMZ2, ANAPC1, ANAPC11, ANAPC15, ANAPC2, ANAPC4, ANAPC5, ANGEL1, ANKAR, ANKH, ANKRA2,
ANKRD13C, ANKRD13C-DT, ANKRD18A, ANKRD24, ANKRD26, ANKRD30BL, ANKRD33B, ANKRD39, ANKRD49, ANKRD52, ANKRD54, ANKS3, ANKZF1, ANO10, ANO5, AP1G2, AP1S1, AP1S2, AP1S3, AP3M2, AP5S1, APBA3, APBB3, APEH, APEX1,
APEX2, APH1A, APH1B, APLF, APOBEC3A, APOBEC3B, APOBEC3C, APOBEC3F, APOBEC3G, APOBR, APOL1, APOO, ARAP3, ARFIP2, ARHGAP10, ARHGAP33, ARHGAP4, ARHGAP5, ARHGAP5-AS1, ARHGDIA, ARL1, ARL13B, ARL2BP, ARL3, ARL5C,
ARL6IP4, ARMC1, ARMC10, ARMC2, ARMC5, ARMC7, ARMCX1, ARMCX3, ARMCX4, ARMCX5, ARMCX5-GPRASP2, ARMCX6, ARMH1, ARRDC2, ARSA, ARSK, ARTN, ASB16-AS1, ASCC2, ASGR2, ASH2L, ASL, ASNSD1, ASPN, ASPSCR1,
ASTE1, ATAD3A, ATAD3B, ATAD5, ATE1, ATF6B, ATF7IP2, ATG10, ATG101, ATG2A, ATG2B, ATG4D, ATG9A, ATIC, ATMIN, ATOSA, ATP13A2, ATP1A1-AS1, ATP1B1, ATP23, ATP2C1, ATP5F1C, ATP5IF1, ATP5MC1, ATP5ME,
ATP5MK, ATP5PD, ATP5PF, ATP6V0A1, ATP6V0A2, ATP6V0B, ATP6V1F, ATP7B, ATP8B3, ATPAF1, ATRAID, ATRIP, ATXN1L, ATXN7L1, ATXN7L3, AUP1, AURKAIP1, AUTS2, AVEN, AVPI1, AZU1, B3GNT7, B4GALT3, B4GALT7, B9D1,
B9D2, BABAM1, BACE1, BAG3, BAG5, BAIAP2, BANF1, BAX, BBLN, BBS1, BBS10, BBS12, BBS2, BBS7, BBX, BCAP29, BCAP31, BCAS2, BCAS3, BCAT2, BCCIP, BCDIN3D, BCKDHB, BCL10, BCL2L12,
BCL2L2, BCL2L2-PABPN1, BCL7C, BCL9L, BCOR, BCS1L, BDH2, BDNF-AS, BECN1, BET1L, BEX4, BICD1, BICRAL, BIRC3, BIRC5, BLMH, BLNK, BLOC1S3, BLOC1S4, BLOC1S5, BLOC1S5-TXNDC5, BLVRB, BMP1, BMP8B, BMPR2,
BMS1, BNIP1, BOLA1, BOLA3, BOLA3-DT, BORCS5, BORCS6, BORCS8, BORCS8-MEF2B, BPI, BPNT1, BRAP, BRCA1, BRD8, BRD9, BRICD5, BRIP1, BRIX1, BRME1, BRMS1, BRMS1L, BROX, BRWD3, BSCL2, BSG,
BSPRY, BST2, BTBD2, BTBD6, BTD, BTF3, BTN2A2, BTN2A3P, BTN3A1, BTN3A2, BTN3A3, BTRC, BUD13, BUD23, C10orf105, C10orf88, C10orf95, C11orf21, C11orf24, C11orf42, C11orf68, C12orf43, C16orf95, C17orf100, C18ORF21,
C18orf54, C19orf12, C19orf25, C19orf47, C19orf48P, C19orf53, C1GALT1C1, C1orf159, C1orf162, C1orf216, C1orf50, C1orf52, C1QBP, C1RL-AS1, C20orf96, C22orf23, C2CD2L, C2CD3, C2orf42, C2orf76, C3AR1, C3orf18, C4orf46, C5AR2, C5orf22,
C5orf34, C6orf52, C7orf25, C8orf33, C9orf40, C9orf43, CABIN1, CABLES2, CACNA2D4, CACNB1, CACTIN, CAD, CALCOCO1, CALHM6, CALR, CAMK1, CAMK1D, CAMK2D, CAMKMT, CAMLG, CAMTA1, CAMTA2, CAPNS1, CAPNS2, CARD9,
CARM1, CASP9, CBFA2T2, CBLN3, CBR1, CBR3, CBX3, CBX6, CBX8, CBY1, CC2D1A, CC2D1B, CCAR1, CCAR2, CCDC106, CCDC120, CCDC121, CCDC122, CCDC124, CCDC126, CCDC13, CCDC134, CCDC137, CCDC138, CCDC14,
CCDC142, CCDC146, CCDC15, CCDC150, CCDC163, CCDC167, CCDC170, CCDC171, CCDC174, CCDC22, CCDC25, CCDC28A, CCDC34, CCDC38, CCDC43, CCDC51, CCDC59, CCDC61, CCDC66, CCDC7, CCDC71L, CCDC82, CCDC86, CCDC87, CCDC88B,
CCDC9, CCNB1IP1, CCND3, CCNDBP1, CCNL2, CCRL2, CCS, CCT2, CCT6A, CCT6A2P, CCT6A3P, CCT6B, CCT7, CCZ1, CCZ1B, CD101, CD109, CD151, CD163, CD1D, CD200, CD300C, CD37, CD59, CD63,
CD83, CD99P1, CDAN1, CDC16, CDC25C, CDC42EP1, CDC42EP2, CDC45, CDC6, CDCA3, CDCA8, CDIN1, CDIPT, CDK10, CDK11A, CDK11B, CDK14, CDK16, CDK2, CDK20, CDK2AP1, CDK4, CDK5, CDK5RAP3, CDKL3,
CDKL5, CDKN2A, CDKN2AIP, CDKN2B-AS1, CDPF1, CDYL2, CEACAM21, CEBPA, CEBPE, CEBPZ, CENATAC, CENPB, CENPH, CENPI, CENPL, CENPM, CENPP, CENPQ, CENPS, CENPS-CORT, CEP104, CEP131, CEP162, CEP164, CEP250,
CEP290, CEP57L1, CEP72, CEP76, CEP83, CEP89, CEP97, CES1, CES1P1, CES2, CETN2, CETN3, CETN4P, CFAP119, CFAP298, CFAP36, CFAP418, CFAP52, CFAP53, CFAP57, CFAP61, CFAP97, CFD, CFDP1, CFL1,
CFL2, CFP, CHAF1B, CHCHD10, CHCHD2, CHCHD4, CHCHD5, CHD9, CHEK1, CHFR, CHKB, CHKB-CPT1B, CHMP1B, CHMP2A, CHMP6, CHP1, CHRAC1, CHST10, CHST14, CHTF18, CHUK, CIAO2B, CIAO3, CIAPIN1, CIDECP1,
CIPC, CIRBP, CISD1, CISD2, CIT, CITED2, CITED4, CKS1B, CLCF1, CLCN2, CLCN5, CLCN6, CLDN23, CLDND2, CLEC11A, CLEC12A, CLEC16A, CLEC4D, CLEC4E, CLEC6A, CLHC1, CLIP4, CLN3, CLPP, CLPTM1L,
CMAS, CMKLR1, CMPK2, CMSS1, CMTR1, CMTR2, CNDP2, CNNM2, CNPPD1, CNPY2, CNPY3, CNPY4, CNTD1, CNTROB, COA3, COA4, COA5, COA8, COASY, COG1, COG6, COG7, COL24A1, COLGALT1, COMMD1,
COMMD2, COMMD3, COMMD3-BMI1, COMMD4, COMMD7, COMT, COPE, COPG2, COPRS, COPS6, COPS7A, COPS7B, COPS9, COQ4, COQ5, COQ6, COQ7, COQ8B, COQ9, CORO1A, CORO1B, COX11, COX15, COX17, COX5B,
COX6B1, COX7C, CPM, CPNE3, CPOX, CPSF4, CPT1B, CPT2, CPTP, CR1, CREBL2, CRELD1, CRELD2, CREM, CRIP1, CRIPT, CROT, CRTAP, CRYL1, CRYZ, CSAD, CSPP1, CSRNP2, CST3, CSTB,
CSTF2, CSTF2T, CSTPP1, CTCF, CTIF, CTNNAL1, CTNS, CTPS2, CTR9, CTSA, CTSG, CTSK, CTSO, CTTNBP2NL, CUEDC2, CUL7, CUL9, CUTA, CUTC, CWC15, CWF19L2, CXCL1, CXCL2, CXCR1, CXCR4,
CXorf58, CXXC1, CYB561A3, CYB5A, CYB5R1, CYBB, CYBRD1, CYCS, CYCSP52, CYP2S1, CYP2U1, CYP4V2, CYP51A1, CYTH2, CYTH3, CYTOR, CZIB, DAAM1, DAB2, DAGLA, DALRD3, DANCR, DAP3, DAPK3, DARS2,
DAZAP2, DBF4B, DBI, DBIL5P, DCAF1, DCAF11, DCAF15, DCANP1, DCBLD1, DCDC1, DCP1B, DCTN2, DCTN3, DCTN4, DCTPP1, DCUN1D3, DCUN1D5, DCXR, DDB2, DDHD2, DDIT3, DDIT4, DDO, DDRGK1, DDX1,
DDX10, DDX11, DDX12P, DDX18, DDX19A, DDX27, DDX39A, DDX51, DDX52, DDX54, DDX56, DDX60, DEAF1, DECR2, DELE1, DENND1C, DENND2B, DENND2D, DENND6B, DENR, DEPDC7, DERL2, DESI1, DFFB, DGAT1,
DGCR6L, DGKE, DGKH, DGKQ, DHCR7, DHDDS, DHODH, DHPS, DHRS12, DHTKD1, DHX30, DHX34, DHX37, DHX38, DHX40, DHX58, DIMT1, DIS3L2, DKFZP434A062, DLAT, DMAC1, DMAC2, DMAC2L, DMAP1, DMTF1,
DNA2, DNAAF1, DNAAF5, DNAAF8, DNAH1, DNAH3, DNAI1, DNAI7, DNAJA4, DNAJB11, DNAJB2, DNAJB4, DNAJB9, DNAJC10, DNAJC11, DNAJC16, DNAJC17, DNAJC19, DNAJC24, DNAJC27, DNAJC27-AS1, DNAJC30, DNAJC4, DNAJC9, DNAJC9-AS1,
DNAL1, DNAL4, DNLZ, DNPEP, DNPH1, DOHH, DOK3, DOLK, DOLPP1, DPAGT1, DPCD, DPEP2, DPH2, DPH3, DPH5, DPH6, DPM2, DPM3, DPP3, DPP7, DPP9, DPRXP4, DPY19L3, DPY19L4, DPY30,
DRAP1, DRC12, DRC9, DRG2, DROSHA, DSCC1, DSN1, DSTN, DTD1, DTD2, DTNB, DTWD2, DTX3L, DTX4, DTYMK, DUS1L, DUS3L, DUSP1, DUSP11, DUSP12, DUSP14, DUSP18, DUSP2, DUSP23, DUSP5,
DVL1, DXO, DYNC1LI2, DYNC2I1, DYNLT2, DYNLT2B, DYNLT3, DYNLT4, DYRK1B, DZIP1L, E2F4, E2F8, EAPP, EARS2, EBNA1BP2, EBP, EBPL, ECE2, ECH1, ECHDC3, ECHS1, ECI1, ECI2, ECM2, ECSIT,
ECT2, EDF1, EDRF1, EEF1A1, EEF1AKMT2, EEF1AKMT3, EEF1D, EFCAB11, EFCAB14, EFCAB6, EFCAB7, EFEMP2, EFHC1, EFL1, EFNA4, EFNB1, EGOT, EI24, EID1, EID2, EID2B, EID3, EIF1, EIF1AD, EIF1B,
EIF2AK2, EIF2AK4, EIF2B1, EIF2B2, EIF2B3, EIF2D, EIF3D, EIF3F, EIF3G, EIF3I, EIF3K, EIF4E2, EIF4ENIF1, EIF4G2, ELAC1, ELAC2, ELANE, ELMOD2, ELMOD3, ELOF1, ELOVL3, ELOVL6, ELP1, ELP2, ELP6,
EMBP1, EMC1, EMC3, EMC6, EME1, EMG1, EMILIN1, EMP3, EMSY, ENDOD1, ENDOG, ENDOV, ENG, ENGASE, ENO3, ENOSF1, ENOX2, ENPP4, ENTPD3-AS1, ENTPD7, ENTR1, ENY2, EOLA1, EOLA2, EP400P1,
EPB41, EPB41L2, EPB41L4A-AS1, EPHB3, EPHB6, EPM2AIP1, ERAL1, ERAP2, ERCC1, ERCC2, ERCC4, ERCC6, ERCC6L, ERG28, ERGIC3, ERI2, ERI3, ERLIN2, ERMAP, ERMARD, ERMP1, ERVFRD-1, ERVK13-1, ESCO2, ESF1,
ESRRA, ESS2, ESYT1, ETAA1, ETF1, ETFB, ETFDH, ETFRF1, ETHE1, EVI2B, EVI5L, EXD1, EXD2, EXD3, EXO1, EXO5, EXOC6B, EXOC7, EXOC8, EXOG, EXOSC10, EXOSC2, EXOSC3, EXOSC4, EXOSC8,
EXOSC9, EXT2, EZH1, F13A1, F2RL1, F3, F8A1, F8A2, FAABTP, FAAH, FAAP100, FAAP24, FABP5, FADS1, FADS2, FAH, FAHD1, FAHD2A, FAM114A1, FAM131A, FAM156A, FAM157B, FAM161B, FAM185A, FAM193A,
FAM201A, FAM219A, FAM219B, FAM220A, FAM221A, FAM221B, FAM222B, FAM234A, FAM24B, FAM24B-CUZD1, FAM32A, FAM3A, FAM43A, FAM76A, FAM8A1, FANCA, FANCD2, FANCE, FANCF, FANCG, FANCM, FARS2, FASN, FASTK, FASTKD4,
FAU, FBRS, FBXL12, FBXL13, FBXL19, FBXL6, FBXL8, FBXL9P, FBXO21, FBXO3, FBXO31, FBXO4, FBXO43, FBXO48, FBXW5, FBXW8, FCER1G, FCGR1A, FCGR2A, FCGRT, FCHO1, FCHSD1, FCN1, FCSK, FDPS,
FECH, FES, FFAR2, FFAR4, FGD6, FGF11, FGFBP3, FGGY, FHIT, FIBP, FICD, FIRRM, FIS1, FITM2, FIZ1, FKBP11, FKBP14, FKBP1AP1, FKBP3, FKBP4, FKBP5, FKBP7, FKBP8, FKBPL, FKTN,
FLJ21408, FLJ30679, FLJ37035, FLJ42393, FLVCR2, FLYWCH1, FLYWCH2, FMO5, FN3KRP, FNBP1L, FOLR3, FOS, FOSL1, FOXM1, FOXO4, FOXP4, FPGT, FPGT-TNNI3K, FRA10AC1, FRG1BP, FRRS1, FRS3, FSAF1, FSBP, FSD1L,
FSIP1, FTH1, FTL, FTSJ1, FTSJ3, FUCA1, FUOM, FUT2BP, FUT7, FUT8, FZD2, FZD5, G6PC3, GAA, GAB3, GABARAPL1, GABARAPL2, GABPA, GABPB2, GADD45A, GADD45B, GADD45GIP1, GALK1, GALM, GALNS,
GALNT1, GALNT10, GALNT6, GALR2, GALT, GAR1, GARIN5A, GAS5, GAS6, GATB, GATD1, GBA1LP, GBGT1, GBP1, GBP2, GBP5, GCAT, GCC2, GCDH, GCLM, GCN1, GDPD5, GEMIN2, GEMIN4, GEMIN5,
GEMIN6, GET1, GET3, GFER, GFM2, GFOD2, GFUS, GGTA1P, GHDC, GHRLOS, GIGYF1, GIN1, GINS1, GINS3, GINS4, GIT1, GIT2, GK, GLA, GLI4, GLMN, GLMP, GLO1, GLOD4, GLT8D1,
GMIP, GMPPA, GMPPB, GNA15, GNB1L, GNG3, GNG7, GNL3, GNPAT, GNPDA1, GNPDA2, GNPNAT1, GNRHR2, GOLGA1, GOLGA2, GOLM1, GOLPH3L, GOLT1B, GON7, GOSR1, GOT1, GPAA1, GPALPP1, GPATCH1, GPATCH4,
GPD1L, GPHN, GPHRA, GPHRB, GPKOW, GPN1, GPN2, GPR108, GPR155, GPR162, GPR84, GPS1, GPSM1, GPT2, GPX4, GPX7, GRHPR, GRPEL2, GRWD1, GSK3A, GSPT2, GSS, GSTCD, GSTK1, GSTM4,
GSTP1, GSTZ1, GTF2F1, GTF2H1, GTF2H2C, GTF2H2C_2, GTF2H3, GTF2H5, GTF3C1, GTF3C3, GTF3C6, GUCD1, GUF1, GUSB, GUSBP11, GUSBP4, GVINP1, GYS1, H1-0, H1-10, H1-10-AS1, H1-2, H1-4, H2AC15, H2AC17,
H2AC7, H2AJ, H2BC15, H2BC17, H2BC21, H2BC5, H2BC7, H2BC9, H3-3B, H3C10, H3C4, H3C6, H3C8, H4C16, H6PD, HAAO, HACD2, HACD3, HACE1, HACL1, HACL2, HADHA, HADHB, HAGH, HAL,
HARS1, HARS2, HASPIN, HAUS5, HBEGF, HCFC1R1, HCST, HDAC10, HDAC5, HDAC6, HDAC8, HDGFL2, HDHD3, HDX, HEATR1, HEATR6, HEBP1, HECTD3, HECTD4, HELQ, HELZ2, HEMK1, HENMT1, HEXD, HEXIM2,
HHEX, HIBADH, HIF1AN, HIGD2A, HIKESHI, HILPDA, HINFP, HINT2, HIP1, HIRIP3, HIVEP2, HLA-DQA1, HLA-DRB5, HLA-DRB6, HLA-H, HLTF, HMBS, HMG20A, HMG20B, HMGB1, HMGCL, HMGN2, HMMR, HMOX1, HMOX2,
HNRNPA1L2, HNRNPA2B1, HNRNPH2, HNRNPL, HNRNPUL2, HNRNPUL2-BSCL2, HOMER3, HOMEZ, HOTAIRM1, HOXA1, HOXA9, HP, HPS4, HPS5, HRAS, HROB, HS3ST3B1, HSBP1, HSD11B1L, HSD17B10, HSDL1, HSPA1L, HSPA8, HSPBAP1, HSPBP1,
HTATIP2, HTATSF1, HTR7P1, HTRA2, HUS1B, HYAL3, HYOU1, HYPK, IAH1, ICA1, ICAM1, ICMT, ID2, IDH3B, IDH3G, IDNK, IDS, IDUA, IER5L, IFI27L2, IFI30, IFI35, IFI6, IFIT2, IFIT3,
IFITM2, IFITM3, IFRD2, IFT122, IFT172, IFT20, IFT25, IFT27, IFT52, IFT56, IFT57, IFT88, IGBP1, IGHMBP2, IGSF8, IK, IKBKE, IKBKG, IL10, IL17RC, IL1B, IL27, IL27RA, IL2RG, IL3RA,
IMP3, IMP4, IMPA1, IMPACT, INAFM1, INCA1, INE1, INE2, ING2, ING4, ING5, INGX, INO80B, INO80B-WBP1, INO80E, INPP1, INPP5B, INPP5E, INPP5K, INPPL1, INTS1, INTS10, INTS11, INTS12, INTS15,
INTS2, INTS3, INTS4, INTS6, IQCC, IQCE, IQCK, IQCN, IQGAP3, IRAG2, IRF2BP1, IRF2BPL, IRF3, IRF7, IRGQ, ISG15, ISG20, ISOC1, ISOC2, ISY1, ISY1-RAB43, ITFG2, ITGAL, ITGAV, ITGAX,
ITGB3BP, ITGB7, ITPKC, IVD, JAG1, JAGN1, JMJD4, JMJD7, JMJD7-PLA2G4B, JOSD2, JRKL, JUND, KARS1, KAT14, KAT8, KATNAL1, KATNB1, KATNIP, KAZALD1, KBTBD6, KBTBD7, KCNE5, KCNK13, KCNK6, KCNMB1,
KCTD13, KCTD15, KCTD18, KCTD2, KCTD5, KCTD7, KDELR1, KDM4B, KDM4D, KDM8, KDSR, KEAP1, KGD4, KHDC1, KHNYN, KIAA0586, KIAA0753, KIAA1191, KIAA1328, KICS2, KIF14, KIF1C, KIF20A, KIF21B, KIF3B,
KIF4A, KIFAP3, KIN, KLC4, KLF11, KLF16, KLHDC2, KLHDC3, KLHDC4, KLHDC7B, KLHL17, KLHL26, KLHL28, KLHL42, KLRG1, KMT2D, KMT5C, KNOP1, KPTN, KRABD3, KRABD4, KRABD5, KRI1, KRT10-AS1, KRTCAP2,
KXD1, KYAT1, L2HGDH, L3MBTL2, L3MBTL4, LACC1, LACTB2, LAGE3, LAIR1, LAMTOR2, LAMTOR5, LARP7, LARS2, LAS1L, LCMT2, LDAF1, LDAH, LDLR, LDLRAD4, LENG1, LENG9, LETMD1, LFNG, LGALS1, LGALS12,
LHPP, LIAS, LIAT1, LIG1, LILRA1, LILRA3, LILRA5, LILRA6, LILRB2, LILRB4, LIMA1, LIMD2, LIN52, LIN7C, LINC00102, LINC00115, LINC00189, LINC00273, LINC00324, LINC00467, LINC00482, LINC00526, LINC00852, LINC01465, LINC01816,
LINC02913, LINC03033, LIPA, LIPN, LIPT1, LMAN1, LMAN2L, LMLN, LMNTD2, LNPEP, LNX2, LOC100128398, LOC100129083, LOC100130298, LOC100130950, LOC100130992, LOC100132356, LOC100133091, LOC100134368, LOC100268168, LOC100287944, LOC100288181, LOC100288637, LOC100289561, LOC100294362,
LOC100379224, LOC100505549, LOC100505666, LOC100506023, LOC100506083, LOC100506469, LOC100506585, LOC100506713, LOC100506844, LOC100507053, LOC100507250, LOC100507462, LOC100507564, LOC100630923, LOC113230, LOC145474, LOC148413, LOC148709, LOC150776, LOC152225, LOC153684, LOC220729, LOC283922, LOC284023, LOC284865,
LOC285074, LOC286367, LOC344967, LOC389247, LOC391322, LOC399815, LOC439994, LOC440434, LOC441242, LOC554206, LOC642361, LOC642852, LOC645513, LOC646471, LOC646626, LOC646762, LOC652276, LOC654342, LOC81691, LOH12CR2, LONRF1, LOXL3, LPAR6, LPCAT4, LRG1,
LRP10, LRRC14, LRRC17, LRRC28, LRRC34, LRRC37A3, LRRC41, LRRC42, LRRC45, LRRC46, LRRC61, LRRC8A, LRRCC1, LRRIQ3, LRRTM2, LRSAM1, LRWD1, LSM11, LSM14B, LSM3, LSM7, LSS, LTO1, LXN, LY6E,
LY6E-DT, LY86, LY96, LYAR, LYPLA2, LYRM1, LYRM2, LYRM4, LYRM7, LYSET, LZTFL1, LZTR1, LZTS2, M6PR, MAD1L1, MAGED2, MAGEF1, MAGEH1, MAGI3, MAGOH, MAGOHB, MAIP1, MAK16, MAMDC4, MAN1B1,
MAN2A2, MAN2B1, MAN2B2, MAN2C1, MAP10, MAP1LC3B, MAP2K2, MAP2K3, MAP3K11, MAP3K12, MAP3K13, MAP3K21, MAP3K4, MAP3K7CL, MAP4K1, MAP4K2, MAP7D1, MAPDA, MAPK3, MAPK7, MAPK9, MARCHF3, MARCHF8, MARS1, MARS2,
MAST2, MATCAP1, MBD4, MBD5, MBD6, MBLAC1, MBLAC2, MBOAT7, MBTPS2, MCAT, MCEE, MCM10, MCM3AP, MCM3AP-AS1, MCM8, MCM9, MCOLN1, MCRIP1, MCRIP2, MCRS1, MCTP2, MCTS1, MDC1, MDH1, MDH2,
MDN1, MDP1, MEA1, MEAF6, MEAK7, MECR, MED1, MED11, MED12, MED16, MED23, MED24, MED25, MED31, MEGF8, MEN1, MESTIT1, METTL1, METTL14, METTL16, METTL17, METTL25, METTL26, METTL2B, MFAP1,
MFF, MFN1, MGC12916, MGC16275, MGC72080, MGLL, MIA3, MIB2, MICALL1, MICALL2, MICOS13, MIDN, MIEF2, MIEN1, MIER3, MIF, MIGA2, MIIP, MIMS2, MIPEP, MIR103A1, MIR103B1, MIR1184-1, MIR1184-2, MIR1184-3,
MIR1248, MIR1277, MIR1282, MIR1292, MIR1301, MIR1306, MIR1307, MIR1322, MIR141, MIR1538, MIR155HG, MIR17, MIR181B2, MIR18A, MIR1908, MIR191, MIR193A, MIR19A, MIR19B1, MIR200C, MIR20A, MIR22, MIR2276, MIR22HG, MIR301A,
MIR3064, MIR30D, MIR3121, MIR3146, MIR3150A, MIR3150B, MIR3162, MIR3177, MIR3180-5, MIR3183, MIR3188, MIR3192, MIR3202-1, MIR3202-2, MIR320A, MIR320C1, MIR330, MIR339, MIR3609, MIR3618, MIR3648-1, MIR3651, MIR3655, MIR3656, MIR3687-1,
MIR374A, MIR374B, MIR374C, MIR3913-1, MIR3913-2, MIR3936HG, MIR3944, MIR3973, MIR421, MIR424, MIR4258, MIR4285, MIR4312, MIR4449, MIR4485, MIR4489, MIR4492, MIR4513, MIR4516, MIR4518, MIR4519, MIR4521, MIR4536-1, MIR4633, MIR4646,
MIR4657, MIR4659A, MIR4659B, MIR4667, MIR4685, MIR4691, MIR4700, MIR4706, MIR4715, MIR4721, MIR4742, MIR4745, MIR4749, MIR4752, MIR4754, MIR4757, MIR4766, MIR4774, MIR4781, MIR4783, MIR4799, MIR503, MIR5047, MIR545, MIR550A3,
MIR553, MIR564, MIR574, MIR589, MIR604, MIR628, MIR658, MIR663A, MIR663B, MIR762, MIR766, MIR92A1, MIR937, MIR938, MIRLET7F2, MIRLET7I, MIS12, MIS18A, MITD1, MKKS, MLC1, MLF2, MLH1, MLLT10P1, MLLT6,
MLST8, MMAA, MMACHC, MMD, MMUT, MNAT1, MOAP1, MOB3A, MOGS, MON1A, MORC2-AS1, MORN3, MOSPD1, MOSPD3, MPEG1, MPG, MPHOSPH10, MPHOSPH9, MPI, MPND, MPPE1, MPST, MPV17, MPV17L2, MPZ,
MPZL2, MPZL3, MRE11, MRFAP1, MRGBP, MRI1, MRM1, MRM3, MRNIP, MROH6, MRPL10, MRPL11, MRPL13, MRPL15, MRPL16, MRPL17, MRPL18, MRPL19, MRPL2, MRPL21, MRPL23, MRPL27, MRPL3, MRPL30, MRPL34,
MRPL38, MRPL39, MRPL4, MRPL41, MRPL42, MRPL43, MRPL46, MRPL47, MRPL49, MRPL50, MRPL53, MRPL54, MRPL58, MRPL9, MRPS11, MRPS12, MRPS15, MRPS17, MRPS18C, MRPS2, MRPS21, MRPS23, MRPS24, MRPS25, MRPS26,
MRPS30, MRPS33, MRPS9, MRTO4, MSANTD3, MSH2, MSI2, MST1, MT2A, MTBP, MTCL2, MTFMT, MTFR1, MTG1, MTHFD1L, MTHFR, MTHFSD, MTIF2, MTMR1, MTMR2, MTMR8, MTOR, MTRES1, MTRF1, MTRNR2L2
